somatic gonad 
Caenorhabditis elegans, WormEnrichr library Anatomy GeneRIF

Set type: genes linked to the term through PubMed papers that mention both

Genes (107):
aak-2, acs-1, alg-1, alg-2, apx-1, arl-8, bar-1, blmp-1, cacn-1, cdc-42, ceh-20, ceh-22, cep-1, cki-1, cwn-1, cwn-2, daf-12, daf-16, daf-2, dgn-1, dpl-1, dre-1, dsh-2, efl-1, egl-17,
egl-20, egl-38, egl-43, egl-5, ego-1, egrh-1, exc-6, exo-3, fhod-1, fli-1, glh-1, hbl-1, hecd-1, hlh-2, hlh-28, hlh-29, hnd-1, hpl-1, hpl-2, htz-1, iff-1, ina-1, inx-14, ire-1, irg-7,
let-502, let-60, let-721, let-765, lev-11, lin-3, lin-35, lin-44, mcm-4, mett-10, mex-3, mig-15, mig-38, mir-61, mlc-4, mls-2, msp-51, mys-1, nck-1, nhr-25, nhr-6, par-3, par-4, pash-1, pat-10,
pat-2, pat-4, pfn-1, pgl-1, pgl-3, pha-1, phb-1, pop-1, ppk-1, puf-8, riok-1, rom-1, rrf-1, sacy-1, scc-3, set-2, sup-37, sys-1, ten-1, tni-1, try-5, unc-112, unc-119, unc-60, unc-87,
vab-1, vbh-1, vpr-1, vrk-1, wrm-1, xnp-1, zmp-2
